# regulation of insulin receptor signaling pathway

Organism: Homo sapiens
Source: Harmonizome dataset GO Biological Process Annotations
Set type: biological process
Association: gene-biological process associations from curated gene annotations
Measurement: association by literature curation

Any process that modulates the frequency, rate or extent of insulin receptor signaling. (Gene Ontology, GO_0046626)

Genes (42):
- SIRT1 (sirtuin 1)
- PTPN1 (protein tyrosine phosphatase non-receptor type 1)
- PRKCQ (protein kinase C theta)
- PRKCD (protein kinase C delta)
- C1QTNF12 (C1q and TNF related 12)
- INPP5K (inositol polyphosphate-5-phosphatase K)
- PRKCA (protein kinase C alpha)
- ANKRD26 (ankyrin repeat domain 26)
- ENPP1 (ectonucleotide pyrophosphatase/phosphodiesterase 1)
- SIK2 (salt inducible kinase 2)
- SRC (SRC proto-oncogene, non-receptor tyrosine kinase)
- INS (insulin)
- SOCS2 (suppressor of cytokine signaling 2)
- RELA (RELA proto-oncogene, NF-kB subunit)
- LEP (leptin)
- VWA2 (von Willebrand factor A domain containing 2)
- PRKCB (protein kinase C beta)
- GPR21 (G protein-coupled receptor 21)
- SERPINA12 (serpin family A member 12)
- IRS1 (insulin receptor substrate 1)
- IL1B (interleukin 1 beta)
- OGT (O-linked N-acetylglucosamine (GlcNAc) transferase)
- ADIPOR1 (adiponectin receptor 1)
- SOCS3 (suppressor of cytokine signaling 3)
- PTPRE (protein tyrosine phosphatase receptor type E)
- GRB10 (growth factor receptor bound protein 10)
- LMBRD1 (LMBR1 domain containing 1)
- BAIAP2L1 (BAR/IMD domain containing adaptor protein 2 like 1)
- IGF2 (insulin like growth factor 2)
- TSC1 (TSC complex subunit 1)
- GSK3A (glycogen synthase kinase 3 alpha)
- KANK1 (KN motif and ankyrin repeat domains 1)
- OSBPL8 (oxysterol binding protein like 8)
- AHSG (alpha 2-HS glycoprotein)
- PRKCZ (protein kinase C zeta)
- PID1 (phosphotyrosine interaction domain containing 1)
- PTPN2 (protein tyrosine phosphatase non-receptor type 2)
- RPS6KB1 (ribosomal protein S6 kinase B1)
- SOCS1 (suppressor of cytokine signaling 1)
- CISH (cytokine inducible SH2 containing protein)
- TSC2 (TSC complex subunit 2)
- NCOA5 (nuclear receptor coactivator 5)

Link: http://amigo.geneontology.org/amigo/term/GO:0046626
